# g1AR

Organism: Caenorhabditis elegans
Source: Alliance of Genome Resources curated wild-type expression

Pharyngeal gland cell 1AR, before fusion into g1ARP.

Genes expressed here (23):
- phat-2 (ShKT domain-containing protein): (Nematoda Life Stage, in situ reporter) PMID:22759833
- inx-9 (Innexin): (Nematoda Life Stage, in situ reporter) PMID:19621339
- nlr-1 (Neurexin like receptor 1): (Nematoda Life Stage, in situ reporter) PMID:21055481
- T05B4.13 (ShKT domain-containing protein): (Nematoda Life Stage, in situ reporter) PMID:22759833
- F15D4.5 (CCHC-type domain-containing protein): (Nematoda Life Stage, in situ reporter) PMID:22759833
- B0280.7 (uncharacterized protein): (Nematoda Life Stage, in situ reporter) PMID:22759833
- lys-8 (LYSozyme): (Nematoda Life Stage, in situ reporter) PMID:11997343
- inx-18 (Innexin): (Nematoda Life Stage, in situ reporter) PMID:19621339
- phat-5 (ShKT domain-containing protein): (Nematoda Life Stage, in situ reporter) PMID:22759833; (Nematoda Life Stage, in situ reporter) PMID:18927627
- sptf-3 (Specificity protein transcription factor 3): (Nematoda Life Stage, in situ reporter) PMID:23851392
- inx-7 (Innexin;Innexin-7): (Nematoda Life Stage, in situ reporter) PMID:19621339
- wrt-3 (Warthog protein 3): (Nematoda Life Stage, in situ reporter) PMID:22759833
- phat-1 (ShKT domain-containing protein): (Nematoda Life Stage, in situ reporter) PMID:22759833
- phat-4 (ShKT domain-containing protein): (Nematoda Life Stage, in situ reporter) PMID:22759833
- srlf-30 (SXP/RAL-2 family protein Ani s 5-like cation-binding domain-containing protein): (Nematoda Life Stage, in situ reporter) PMID:22759833
- phat-3 (ShKT domain-containing protein): (Nematoda Life Stage, in situ reporter) PMID:22759833
- inx-11 (Innexin;Innexin-11): (Nematoda Life Stage, in situ reporter) PMID:19621339
- phat-6 (PHAryngeal gland Toxin-related): (Nematoda Life Stage, in situ reporter) PMID:22759833
- rig-5 (Ig-like domain-containing protein): (Nematoda Life Stage, in situ reporter) PMID:19341471
- Y76B12C.3 (Selenoprotein F;Selenoprotein F/M domain-containing protein): (Nematoda Life Stage, in situ reporter) PMID:22759833
- nas-12 (Zinc metalloproteinase nas-12): (Nematoda Life Stage, in situ reporter) PMID:22759833
- scl-3 (SCP domain-containing protein): (Nematoda Life Stage, in situ reporter) PMID:22759833
- unc-7 (Innexin;Innexin unc-7): (Nematoda Life Stage, in situ reporter) PMID:19621339

Identifier: WBbt:0004530
Parent terms: is a g1; is a syncytium precursor
